finger
Homo sapiens, Harmonizome dataset TISSUES Text-mining Tissue Protein Expression Evidence Scores

Any of the five terminating members of the hand, a digit of the forelimb. (BRENDA Tissue and Enzyme Source Ontology, BTO_0004669)

Set type: tissue
Association: protein-tissue associations from automated text-mining of biomedical literature
Measurement: association by text-mining

Genes (1845):
ZKSCAN7, ZNF569, ZNF629, ZNF763, ZNF501, ZNF44, BCL6B, ZNF436, GTF3A, PRKN, BBOX1, HTN3, BCL6, MECOM, KLF10, ZFY, ZNF222, WT1, ZNF274, UBE2H, YIPF2, CTCF, YIPF4, ZFX, EGR1,
ZBTB16, ZNF135, YIPF1, UBE2S, PRDM9, GATA4, RAD18, PLAGL2, UBE2D2, CBL, ZFP36, CHFR, LGALS4, KLF1, GLI1, ZFP36L1, ZNF10, UHRF1, H3-7, ZNF2, H3-3B, H3-3A, GLI3, MZF1, GFI1,
SP1, TRIM15, YY1, MDM2, TRIM26, ZEB1, NPLOC4, ZNF41, EGR2, TRIM10, GATA6, TP53, RNF4, UBE2N, ZNF91, ZIC3, EGR4, CDC34, TRIM28, ZIC1, PRDM2, MAZ, KLF5, GTF2B, ANAPC11,
ZIC2, GATA2, ZNF81, RNF8, GLI2, GATA3, UBE2K, CNBP, ZBTB14, TRIM24, ZEB2, SIAH2, ZFPM2, ZNF318, RNF11, ING2, KLF9, SALL1, ZNF331, ZSCAN1, ING3, TMBIM4, HIVEP3, MYT1, ZC3HAV1,
ING1, BNC1, XPA, ZFPM1, TRIM25, HDAC1, RBX1, ZNF146, HIVEP1, RANBP2, TRPS1, TRIM27, ZFP36L2, CUL1, ZNF7, ZFAND5, BRCA1, RPS27, BARD1, ZNF350, EGR3, CHD3, GATA1, RNF168, ZNF266,
ZNF74, MTF1, KLF4, RGPD3, RNF31, ZC3H14, KLF11, RNF41, ZFP1, RARA, UBE2G2, CRIP1, SIAH1, TRIM9, PHF20, IL17C, BRPF1, ZNF24, CFAP20, SKP1, FEZF1, HIVEP2, ZNF202, PHF8, ZNF189,
PML, GFI1B, USP7, ZNF423, PIAS1, ZFHX3, KLF6, PLAT, FEZF2, SMARCA1, TRAF6, RNF115, ZFP57, ATRX, TRIM63, ZNF16, ZC3H12A, CNOT4, TRAF1, RBCK1, RNF19A, PEX2, PARP1, ZNF45, ZNF496,
BPTF, FSD1, ZNF711, MBNL1, KAT6A, IKZF1, ZNF212, ZNF133, ZNF3, CBX5, AR, ZFR, ZFHX4, ZNF33A, GATA5, ZNF708, PLAGL1, RNF144B, SMARCA4, PIAS2, ZRANB2, YIPF7, ZXDA, RING1, ATMIN,
PLAG1, KLF13, ZFAT, HDAC9, YIF1B, GLIS3, ZNF300, ATM, MEAF6, SNAI3, ING4, TRAF3, RLIM, RBBP6, ZNF667, SMARCA2, ZNF804A, ZBTB32, RNF13, NR3C1, ZNF18, OSR2, APTX, ING5, MKRN1,
ZNF43, RCHY1, RNF114, ZNF587, UBD, BMI1, CAMP, APLF, JUN, ZNF521, RNF7, EIF2S2, ZBTB20, RPL34, ZNF346, NUP153, RNF6, PEX12, MBNL3, KLHL2, ZNRF3, ZNF76, NOTCH1, CTCFL, SHH,
RBAK, ELOB, SF3A2, ZXDC, ZNF19, RASA1, ZNF25, BRD1, ZNF248, VPS36, ESR1, PJA1, RUNX1T1, TOPORS, ZNF253, SETDB1, SRY, EEA1, ZNF143, LYAR, EGLN2, LSM11, ZNF302, ZNF30, ZNF182,
NEIL1, ZKSCAN3, CTBP1, IKBKG, XPO1, INSM1, KDM3B, ZBTB17, MSL2, ZNF34, FAAP100, TRIM21, TAX1BP1, MLLT6, ZNF181, RLF, ZNF384, ZNF638, ZNF674, ZNF169, PCGF2, SH2D3A, NFX1, ZNF224, DPF3,
ZNF23, ZNF367, KLHL31, PEG3, TRIM8, UBE2L3, PHF3, ZMIZ1, ZNRF1, EWSR1, CDH1, REST, ANK1, BCL11A, ZMYM3, RNF10, AMFR, CTBP2, PHF6, OVOL1, PHF21A, ZNF35, ZBTB35, ZNF407, ZNF140,
SH3RF1, CREBBP, TRIM17, ZHX1, ZC3H12C, SP7, DEAF1, CUL2, KAT7, RFFL, PRDM1, ZNF165, ESCO1, KDM1A, TAF3, SALL2, UHRF2, TRIM60, TRAF2, PEX14, DNAH8, UBE2V2, KAT6B, PLEK, MRPS7,
UBA2, ZNF333, ZNF219, KLF3, VEZF1, TIMM22, PATZ1, JAZF1, SNAI2, RBM4, HLTF, ZC3H11A, RNF43, MORC2, ZHX3, BCOR, ZFP82, UBE2E3, KLF2, ZNF263, ZFP90, ZNF37A, RREB1, CDKN1A, ZNF195,
IGF2, ZNF397, TBP, ZNRF2, PRDM5, PPP1R12C, ZNF175, ZAR1L, SP100, ZRANB1, CBLC, ZNF174, ZNF20, ZSCAN26, ZBTB7A, ZNF256, ZSCAN16, ZNF184, IRF2BPL, AIRE, HOXD13, ZFP28, ZIC4, ELOC, ZNF214,
CPSF1, RUFY1, EBF1, RCOR1, RNF126, MYT1L, KLF17, ZNF121, GSTA1, TSKU, ZNF215, RAG1, ZNF217, ZNF148, GSTA3, UBE2A, TIMM10, ZBTB7B, REPIN1, GSTA4, ZDHHC3, GSTA2, GLIS2, MTF2, RNF38,
DNMT3B, YY2, ZNF469, ZMAT3, PCGF6, ZBTB5, ZNF106, TRIM55, CIZ1, PIAS4, ZKSCAN8, ZNF177, CUL3, ZNF431, MYB, CUL5, FOS, ANKFY1, UBE2E1, ZNF382, SUPT4H1, RNF20, VWF, ZNF33B, NFXL1,
TRIM40, FAAP24, PTCH1, GLIS1, KLF15, SRC, KLF16, IRF3, ZNF461, NR5A1, UBE2G1, JADE1, SNAI1, UBA52, INS, BCL11B, WBP4, AEBP2, CCR5, ZFP3, ZNF28, ZNHIT1, RPH3A, RNF139, DNMT1,
KAT5, FAN1, TGFB1, RC3H2, SIN3A, TRIM61, ZBTB7C, XIAP, ZNF207, DBF4, CUL7, SUZ12, HIC1, RAB3A, UBE3A, LMO2, ZNF470, TRIM36, ZNF117, ZNF593, ZNF599, ZNF426, KIAA1958, ZNF57, ZKSCAN2,
ZNF821, EMC2, ZFAND1, PCGF3, SMIM7, ZSCAN20, ZNF714, ZNF282, ZNF630, ZNF223, ZNF141, CDKN2A, CISD1, BIRC2, TAF15, TRIM31, MBNL2, H2AC11, THAP1, TNF, PHF14, POLH, UBE2M, ZNF277, VDR,
KDM2A, RNF112, RNF40, TUT7, UIMC1, HRAS, SMAD4, ZNF429, ZNF138, ZNF134, SPACA5B, RFPL3S, RFPL3, RFPL2, CHAMP1, PRXL2C, MTMR3, SCRT2, RUNX1, C11ORF48, ZC3H12B, MATR3, ZIC5, LNX1, DMRT1,
WIZ, ZNF236, MCM10, RNF14, ZNF22, H2BC26, H2BC18, H2BC9, TUT4, SALL4, TRIM69, H2BC5, ZNF320, PHF13, USP5, RFPL4A, KAT2B, TMEM154, RAG2, UBE2D4, SMARCA5, RIMS1, H2BC1, H4C3, H4C2,
H4C1, H4C6, H4C5, H4C4, H4C12, H4C11, H4C9, H4C8, H4C15, H4C14, CXXC5, H4C13, TRAFD1, RNF141, H4C16, ZNRF4, BAZ1B, UBE2I, CDC16, ZNF706, ZNF180, H2AC14, H2AC7, H2AC12, HDGFL1,
H2AJ, SRF, SHPRH, RPL37A, ZFP2, DIDO1, ZNF695, TRIM39-RPP21, ZNF232, MACROH2A2, TRAF7, H2AC17, ZNF652, H2AB1, H2AB2, H2AZ2, H2BC7, H2BC4, MYNN, PLG, ZNF200, CWC15, GZF1, APOBEC3G, GGH,
SALL3, MSL3, H2AC8, H2AC4, ZBTB1, SCAND1, FAM53C, UBE2T, PRMT3, ZFHX2, ZNF26, ZBTB33, ZNF235, PRPSAP2, PIKFYVE, ZFP91, TES, PRC1, IRF2BP1, RSF1, ZNF703, RC3H1, TRAF5, MACROH2A1, PHF11,
RBBP4, ZFP42, MPEG1, E4F1, DNLZ, C4orf17, ZSCAN12, CBFA2T3, KLF7, RNF32, VPS41, MARCHF11, FHL2, ZNF425, ZNF780B, RUNX2, ZNF460, ZNF32, PCGF1, RNF121, ZNF48, ZNF525, BNC2, NCOA2, CHD4,
DAXX, EGLN3, PIAS3, ZSCAN10, TCF12, FANCA, ZNF750, HOXD9, SF3A1, DPH2, SUFU, LIM2, ZBTB38, HOXA9, TIMM9, NEDD4, DDX19B, TNFAIP3, CD4, FOXP2, UBR7, ARHGAP1, ZNF239, ZNF233, TAL1,
CUL4B, FMN1, TSG101, CSTF1, MTA1, HBG2, DPF2, METAP1, PCNA, POGZ, EGFR, ZNF639, ZNF85, LRRC15, HSPA4, SUMO1, ZFP64, ARF1, CLPP, REL, DPH3, ZNF761, ZBTB34, ZNF468, RRM1,
UBE2E2, KLF12, TANK, RNF180, TNFRSF1B, MCM2, LUC7L2, HDAC2, ZNF415, OR13G1, RNF103, ID1, FN1, ZNF75CP, USP16, SMAD3, CYTH1, ZBTB6, NKAPL, ZCCHC12, CHN1, MCM7, ZBTB10, CTNND1, POLR2I,
CDC42, VAV1, OSR1, RIPK1, RNF17, KCNJ11, HOXB2, ZNF80, USP13, RPL11, ZNF334, NANOS1, ST18, BMP2, TMEM129, OCEL1, RNF212, KRABD4, H2AC20, SNAPC1, HNRNPU, UBOX5, BMP4, H2AC18, H2AC19,
AGFG1, TNFRSF1A, MYOD1, ZNF75A, ZYX, CNTD1, ZNF208, KDM5C, FANCD2, DCAF1, PRDM15, FAM170A, LMNA, XAF1, ADAMTS16, LIG3, SPARC, ZMYM2, ZNF271P, ARID2, VPS28, ZFP69, ZBTB4, ZNF257, ZSCAN4,
RPL35, SUPT5H, HIC2, ZXDB, PHF5A, DCLRE1A, AKT1, SLK, DNMT3L, CPEB2, ZNF664, RNF113A, PRDM16, ENY2, ZFAND2A, MID1, ZNF438, JADE3, CASP3, ZNF84, GTSF1, ZNF649, RNF133, ZNF12, ZNF627,
SAE1, KDM5A, DGKG, ZNF160, TRIM33, RAP1GAP, ALDH18A1, RNF135, GSE1, TOP1, PRMT5, ZNF580, MMP23B, ZMYM4, NCOR1, KMT2A, ZNF317, ZNF394, ZSWIM1, THRA, SUMO2, UNKL, ARFGAP2, TRADD, CEP43,
KLF8, PRDM4, PEX1, RIMS2, VPS18, UTP23, LIN28B, ZNF296, PCLO, ZNF606, ZNF467, ZCCHC24, ZNF418, RNF151, ZNF449, DCP1A, L3MBTL2, MT1E, RIGI, KMT2E, OVOL2, RNF125, RASA3, FNBP1L, POLR2H,
VEGFA, MUL1, E2F6, SCRT1, PEX10, PAX2, ZC3H18, LIF, U2AF2, TRIM67, SCAND2P, RNF122, ZFC3H1, RNF169, RANBP1, SUV39H1, RASAL1, KLHL15, RAPSN, USP44, L3MBTL4, HNF4A, TRMT2A, ZFAND6, TRIM66,
ZPR1, CCND1, ZFPL1, CAPN7, IKZF2, USP3, ANKMY2, SOWAHA, ZNF335, ZNF433, MEX3C, ILF2, MNX1, HGS, RNASEH2A, SOX2, FBXO11, MPZ, CLPX, CDK7, TRIM2, BTBD8, ZNF827, ZNF641, NAB2,
ZFP30, NEIL2, RGS17, MTA2, KIF26B, ZNF383, BAX, ZNF213, PHF2, MMP10, ZNF136, RPA1, RFC5, DNMT3A, HDAC6, SETD2, TRIM49, CCNH, ATXN7L3, SUMO3, PSMD4, ZNF157, WRNIP1, RGL2, FLNC,
RNF130, TEX13A, ZCWPW1, LENG9, NEIL3, SP8, CXXC1, RPL12, RNF186, TRIM62, CREB1, ZDHHC8, CCNB1IP1, FKBP8, KDM2B, RBM5, AKAP8, NF1, ZNF540, TRIP6, USP29, RPS27L, RP2, ZNF107, RBBP8,
JADE2, ZC4H2, ZBTB45, ZNF480, PHF1, QRICH1, KDM3A, ZDHHC15, ERBB3, FANCI, DDX24, RYBP, THAP7, FOXRED2, MTPAP, DDB1, TRIM7, PDHX, UBR1, LUC7L3, RABEP1, TRIML1, SYVN1, ZNF254, MARS2,
ZFYVE21, SRSF2, GLI4, PDGFB, RB1, MKRN2, PJA2, ZNF101, CISD2, BIRC3, BBX, MARS1, ZCCHC9, ZNF112, TAB2, NKX2-5, PHF19, WDR5, ZNF875, ATP6AP1, ZNF479, ETS1, HDAC3, SIN3B, FHL3,
CHURC1, ZNF8, RNF2, GLB1, IGF1, NOX4, UBE2C, LIG4, MARCHF10, DPH1, FUS, TRIM32, TRIM47, ARFGAP1, SETD1A, RNF123, YAF2, CD34, BSN, GTF2H1, CPSF3, NOTUM, SP140, PIP4P1, VCP,
GPR108, CBX3, ASH2L, ZNF592, ZSCAN9, FGFR1, ZBTB18, RIMS3, PGR, STAMBP, RXRA, RPL5, DGKA, TP53I11, MORC4, MEIS1, PRDM13, SMO, ZNF516, RNF166, RPAP2, ZNF653, CBLB, CUL4A, RNF217,
ZNF132, NR1D2, BRCA2, ZNF582, BDP1, CMC1, RNF182, ZSWIM5, GATAD2B, CLCA4, ZNF517, ZNF250, CHST7, CSN1S1, NSD2, ASIC1, NR0B1, ASXL1, ZBTB42, IPO7, EIF5, DYRK1A, SPOP, DGKI, AJUBA,
ZHX2, FUT8, GPATCH8, NSD3, PHC1, SNRNP70, TBX3, ZFP37, ZNF205, ZNF552, RPA3, TSHZ3, RELA, KPNA1, DNAI4, ZC3H7A, TASOR2, NUCLEOLIN, ZNF597, PHF23, ZNF396, ZC3H10, UNC13B, POLR2A, GUSB,
ZNF385B, ZNF446, NDUFS6, NANOG, SAP30, SLC35C1, HSF2BP, CBX1, LSM12, NKX2-1, ADAMTS14, BIRC7, TNP2, ALPP, RBM22, ZBTB21, ZNF746, ZNF622, WDR46, ASAP2, UBE2B, ZNF689, CRIPAK, ZSCAN31, TRIM5,
APPL1, INTS12, CLCA2, CDC23, SMURF2, ZNF264, UBE2J2, RNF167, MID2, PCNT, TBX5, MGAM, SNAPC2, XRCC1, HNRNPF, IL3, GTF3C1, PRMT2, VCPIP1, SGPL1, CBLL2, CRK, USP15, RPL37, LETM2,
LGR4, NGF, SYTL3, RNF148, MEX3B, CD3D, OR4C6, RNF32-DT, DZIP1, TRIM44, BIRC5, POU5F1, PCCA, CNPY4, PLK1, KAT14, ZKSCAN4, NUMB, CDK2, PDGFA, ADAP1, ZBTB3, CDKN1C, BAP1, LIMCH1,
JMJD1C, RNF39, CXXC4, KDM1B, NOAZFP, ZKSCAN5, RBPJ, RAD52, XRN1, RNF111, ZAR1, UBA3, IKZF3, QRSL1, MTBP, SLC9A7, GATAD1, HELZ, ZMYND8, ZNF252P, BIRC6, ZNF234, PPP1CA, FBXW8, CUL9,
RND2, RPS2, PDZRN4, RGPD1, PARG, FGD3, RUBCNL, SERGEF, HSP90AA1, RET, FRA10AC1, TRIM39, SCNM1, ZMYND19, THAP11, COP1, LDB1, PEX13, CASZ1, NXF1, MAP4K5, CSNK2A1, ZBED4, TRIM3, PEX3,
ASXL2, CENPL, DISC1, SGSM2, BCR, LPP, BGLAP, SKAP2, SLC35A1, SIK3, PHF20L1, SETD7, CRP, PEX6, STAT3, ZC3H12D, SLC25A17, PPP1R7, ZNF445, PSMB1, IARS2, THAP12, ELOA, CBFA2T2, MMP7,
LRMDA, MBIP, CENPC, TRIM13, TRIM16, KIN, PGAP1, PHF10, MSTN, TIGD1, ALPG, PRDM12, ALPL, RNF138, HOXD12, POLI, SMYD1, SAC3D1, NTPCR, LTBR, TRIM54, RAI1, COL6A2, NOG, WWP1,
SMARCE1, ZCRB1, ZNF14, ZNF251, SRSF3, ZBED3, GSDMD, LCK, CHAF1A, SOX4, HEY1, BAZ2A, ZIM3, ELAVL1, DDIAS, BAIAP3, ZBTB24, TRIM41, CCNA2, MYEF2, PTH, MYC, ZBTB8A, RAC2, RFC3,
RBM4B, KLHL7, ZNF345, SMAD1, MCOLN1, ZNF284, LRRC41, TRIM29, DYNLL1, CCP110, DICER1, MXD1, SPRY1, POU3F2, HOMEZ, RAD51, RAC3, TAS2R50, CLCA1, RNF5, FNBP1, ABHD2, DLGAP1, CNTLN, POLD1,
RAC1, SRFBP1, HNRNPA1, TMEM185A, IKBKB, FBN2, NFYA, RFC4, PLAU, MCF2, NR2C2, REM1, CRX, U2AF1, METAP2, GTF2IRD2, RBMY1F, SMURF1, MAPK8, TRERF1, CLPS, ZFYVE16, PPP1R11, VSX1, ARL3,
RBM6, MECP2, HNRNPK, DIABLO, RO60, SLC38A4, PRDM10, NHS, ZDBF2, IER2, KCMF1, HDAC7, PIM1, ZACN, ZFAND3, TTC4, HINFP, DMD, TIMM23, PPARG, TIPARP, RARB, PCF11, SFN, RAB33B,
DTX3L, FHL1, ZNF324, CMAHP, NFYB, EP300, SRRT, TIMM8A, RMDN2, ASAP3, HDAC4, CD40, HLA-F, HCG4P11, LAX1, RGPD5, RGPD6, RNF24, CDC7, SLC4A4, NUP98, CDA, MCM8, WDFY1, NACC1,
PYGO1, NKX2-2, F2, SYT15, KIF22, RBM14, SPRY2, SPACA5, ZNF536, BANF1, TRIM4, EIF3B, CPSF4, RCN2, DLL1, MORC3, GGN, SERPINE1, CLINT1, TRIM11, SUPT16H, EZH2, NEDD8, FOXM1, CST7,
SKP2, DPH5, FOXP1, THRB, DNAJC19, CTBS, BRAP, CRIP2, OR6C3, CNOT6L, ATP6AP2, LRPAP1, CFAP90, RNF152, ZDHHC13, XRCC4, FBXO32, PCGF5, ZNF451, RAD50, YPEL1, LATS1, CREBL2, MYOG, WBP11,
UPF1, TFAP2A, RNASE1, RASSF9, IL2RG, RAB1A, ZNF197, ISL1, THAP5, TCF20, WDFY3, EDF1, SNCAIP, CXCL1, STRN3, PHAX, SHARPIN, FEZ1, GDNF, CYS1, LHX3, PDCD2, CCNC, PABPN1, SACS,
ZNF830, ZNF304, BBS1, PYGO2, HSCB, TST, CT47A9, HMG20A, COL6A3, RAB38, RNF26, UNC13A, ID3, TCF4, GLYATL1, RPL3, SH3RF2, YPEL3, ASXL3, OTUB1, PRPF3, REN, POLD3, RNF19B, FGF10,
ZGLP1, PPP1R10, MDM4, EIF2S3, VPS11, RAB9A, LSM4, TTN, IGF1R, LTF, MAVS, STAM, HIRA, UBA1, EGOT, DYNLL2, EPYC, DUT, ATF2, PAK1IP1, CCNT1, BCL9, STPG1, KCNV1, PRPF19,
FANCC, MYOZ1, PITX2, PRKD3, FSCN1, ZDHHC21, HIPK3, KDM6A, TET2, KDM5B, MYF5, ZNF71, SYMPK, SH2D3C, ERV3-1, WIPI2, LEF1, IHH, TRIM6-TRIM34, TRIM34, DUSP5, GRAMD4, ARG2, RFPL1, CCNB1,
MICAL1, BTBD1, ARL2, JARID2, EME1, TWIST1, CARD16, NPTX2, ERBB2, IRF7, KMT2B, CIRBP, ERH, MED31, HSPA8, SEC61A1, KCNIP1, MAGEB4, BRF1, AGPAT3, H2AX, HHIP, GIT2, TCF3, HBA2,
RNF34, NME2, PEX11B, COL6A1, CCNK, CDK1, NME1-NME2, RNF128, TERT, HNMT, HOXD10, ARF6, RPS27A, EDC4, ZMIZ2, PABPC1, RBMY1J, TRIM37, BTBD2, FIZ1, RSPO4, KRAS, KCTD1, KMT5A, TCEA2,
LRWD1, APOC3, RPS19, SNRPA, PPIE, TERF2IP, NUP214, DAB2, LCE3B, MCM6, CRBN, NCR3, RBM39, TMPRSS11D, TRAIP, ZNF267, RPL36, RNF146, TBX1, TAOK3, DMRTA2, NPPA, FBXO45, STAT5B, ST13,
DRAP1, NR2E3, RIMS4, DPF1, PXN, CDCA2, SOD1, VHL, SMAD2, PNISR, VASP, FOXJ3, CACNA1C, MARCHF2, FRG2, LNX2, RNF216, TICAM2, TOP3A, HAND2, CELF1, KATNA1, KCTD7, MLLT1, WT1-AS,
AGO1, FNDC3A, FAM120C, SPTB, AMD1, ARFGAP3, CANX, NHLRC1, CAND1, GYPA, YARS1, ARL2BP, MEGF9, DNAJA1, HEY2, GPR107, MMP11, FOXE3, SSR3, STAU1, C1GALT1C1, VEPH1, ALB, ALK, RFC2,
RAD54L2, NBPF1, TFRC, DTNBP1, RPL31, PRKD2, RFC1, GRB2, PBRM1, FOXO1, PRPSAP1, FMR1, USP39, SFTPC, PAX1, MEFV, AMELY, RWDD3, HUWE1, VSX2, LHX1, FBXW7, CDK4, HNRNPDL, PRPF6,
SYTL4, ALG12, ANKRD27, NUP62, ACTG1, TSC2, ENDOG, MYLIP, AMELX, RPS28, CELSR3, DERL1, TSHB, PMP22, ERCC3, COPS2, PEX26, AATF, AMH, MTUS1, SEPTIN5, ANKLE2, PHACTR3, SRP14, SIVA1,
NXNL1, NANOS3, DTX3, LIG1, FLT3, DLG3, MSX2, ODF1, CBX8, PRDM8, NFRKB, DEGS1, CD8B2, DNAJC7, FGF1, KLHL20, PRG1, IER3, ACTR1A, CTNNB1, MPHOSPH9, ZPBP2, NPM1, SNTA1, NSMF,
DLG4, CDK9, CRKL, MEX3D, PI3, GRAP2, HBB, GAS1, MMP3, PAX6, BAG1, BTRC, HNRNPC, MOAP1, ADAMTS2, LORICRIN, JDP2, RANGAP1, MMP2, NFAT5, SAFB, GEMIN7, RHO, NANOS2, MNAT1,
ROS1, CEBPD, ANAPC1, SMARCD2, CASP8, GFUS, WEE1, NRAS, SPSB4, MYH6, OGG1, IDH1, DNAAF11, RASD1, ALKBH2, FBXO17, ARHGEF18, PEX5L, ARIH2, TNNC2, PRP4K, FARSA, MAPK15, AHR, GRB10,
SOX9, NUTF2, FANCE, CASP7, GZMM, PHRF1, NFYC, TLK1, MAST4, GRHL1, RBM25, ILKAP, MICALL2, ASH1L, EVX2, TIMM17A, HOXA2, FBXW4, SIX3, ARHGAP9
